Resveratrol
Mus musculus, miEAA, SM2miR mature

microRNAs (2):
mmu-miR-455-5p mmu-miR-101b-3p
